dorsal spinal cord interneuron posterior axon guidance
Homo sapiens, Gene Ontology annotations

The process in which the migration of an axon growth cone of a dorsal spinal cord interneuron is directed to a specific target site in the posterior direction along the anterior-posterior body axis in response to a combination of attractive and repulsive cues. The anterior-posterior axis is defined by a line that runs from the head or mouth of an organism to the tail or opposite end of the organism.

Identifier: GO:0097379
Parent terms: is a anterior/posterior axon guidance; is a dorsal spinal cord interneuron axon guidance
Aspect: biological process
Evidence codes: ISS sequence or structural similarity

Genes annotated directly (1):
- LHX1 (LIM homeobox 1): involved in, ISS
